microRNA set: Ddn
Species: Mus musculus
Database: miEAA, miRTarBase mature

microRNAs (4):
mmu-let-7b-5p, mmu-miR-223-3p, mmu-miR-340-5p, mmu-miR-541-5p
